Synaptic term: translation at postsynapse
Species: Homo sapiens
Database: SynGO
GO term: GO:0140242

Annotated genes (52):
- EEF2 (eukaryotic translation elongation factor 2): PMID 20427644 (cultneuron, confocal, wb, antibody)
- RPL10 (ribosomal protein L10): PMID 16452087 ()
- RPL10A (ribosomal protein L10a): PMID 16452087 ()
- RPL11 (ribosomal protein L11): PMID 15020595 ()
- RPL12 (ribosomal protein L12): PMID 25211037 ()
- RPL13 (ribosomal protein L13): PMID 25211037 ()
- RPL13A (ribosomal protein L13a): PMID 25211037 ()
- RPL14 (ribosomal protein L14): PMID 25211037 ()
- RPL15 (ribosomal protein L15): PMID 25211037 ()
- RPL17 (ribosomal protein L17): PMID 25211037 ()
- RPL18 (ribosomal protein L18): PMID 15020595 ()
- RPL22 (ribosomal protein L22): PMID 25211037 ()
- RPL23 (ribosomal protein L23): PMID 25211037 ()
- RPL23A (ribosomal protein L23a): PMID 25211037 ()
- RPL24 (ribosomal protein L24): PMID 16452087 ()
- RPL26 (ribosomal protein L26): PMID 25211037 ()
- RPL27 (ribosomal protein L27): PMID 25211037 ()
- RPL27A (ribosomal protein L27a): PMID 25211037 ()
- RPL28 (ribosomal protein L28): PMID 25211037 ()
- RPL29 (ribosomal protein L29): PMID 16452087 ()
- RPL32 (ribosomal protein L32): PMID 25211037 ()
- RPL34 (ribosomal protein L34): PMID 25211037 ()
- RPL35 (ribosomal protein L35): PMID 25211037 ()
- RPL35A (ribosomal protein L35a): PMID 25211037 ()
- RPL36 (ribosomal protein L36): PMID 16452087 ()
- RPL36A (ribosomal protein L36a): PMID 25211037 ()
- RPL37 (ribosomal protein L37): PMID 16452087 ()
- RPL37A (ribosomal protein L37a): PMID 25211037 ()
- RPL38 (ribosomal protein L38): PMID 16452087 ()
- RPL4 (ribosomal protein L4): PMID 16452087 ()
- RPL5 (ribosomal protein L5): PMID 16635246 ()
- RPL6 (ribosomal protein L6): PMID 16635246 ()
- RPL7 (ribosomal protein L7): PMID 16452087 ()
- RPL7A (ribosomal protein L7a): PMID 16452087 ()
- RPL8 (ribosomal protein L8): PMID 16452087 ()
- RPL9 (ribosomal protein L9): PMID 16452087 ()
- RPLP0 (ribosomal protein lateral stalk subunit P0): PMID 14532281 ()
- RPLP2 (ribosomal protein lateral stalk subunit P2): PMID 16452087 ()
- RPS10 (ribosomal protein S10): PMID 25211037 ()
- RPS11 (ribosomal protein S11): PMID 25211037 ()
- RPS12 (ribosomal protein S12): PMID 25211037 ()
- RPS13 (ribosomal protein S13): PMID 15020595 ()
- RPS14 (ribosomal protein S14): PMID 25211037 ()
- RPS15A (ribosomal protein S15a): PMID 25211037 ()
- RPS16 (ribosomal protein S16): PMID 25211037 ()
- RPS24 (ribosomal protein S24): PMID 25211037 ()
- RPS26 (ribosomal protein S26): PMID 25211037 ()
- RPS27 (ribosomal protein S27): PMID 23071613 (intacttissue, msms, generic, none)
- RPS27A (ribosomal protein S27a): PMID 25211037 ()
- RPS28 (ribosomal protein S28): PMID 25211037 ()
- RPS5 (ribosomal protein S5): PMID 25211037 ()
- UBA52 (ubiquitin A-52 residue ribosomal protein fusion product 1): PMID 16452087 ()
